# postsynaptic specialization intracellular component

Organism: Homo sapiens
Source: miEAA, miRPathDB GO Cellular component mature

microRNAs (3):
hsa-miR-205-5p, hsa-miR-34c-3p, hsa-miR-744-5p
